cellular response to platelet-derived growth factor stimulus
Homo sapiens, miEAA, miRPathDB GO Biological process mature

microRNAs (6):
- hsa-miR-205-5p
- hsa-miR-29b-3p
- hsa-miR-34a-5p
- hsa-miR-33b-5p
- hsa-miR-9-5p
- hsa-miR-31-5p
